Talpa europaea: curated Gene Ontology annotations
Source: UniProt-GOA
Evidence codes: ISS sequence or structural similarity

NADH dehydrogenase (ubiquinone) activity (molecular function, GO:0008137)
- MT-ND4L (NADH-ubiquinone oxidoreductase chain 4L): enables, ISS

water channel activity (molecular function, GO:0015250)
- AQP2 (Aquaporin-2): enables, ISS

protein homotetramerization (biological process, GO:0051289)
- AQP2: involved in, ISS

water transport (biological process, GO:0006833)
- AQP2: involved in, ISS

apical plasma membrane (cellular component, GO:0016324)
- AQP2: located in, ISS

basolateral plasma membrane (cellular component, GO:0016323)
- AQP2: located in, ISS

cytoplasmic vesicle membrane (cellular component, GO:0030659)
- AQP2: located in, ISS

mitochondrial inner membrane (cellular component, GO:0005743)
- MT-ND4L: located in, ISS
- MT-CYB (Cytochrome b): located in, ISS

plasma membrane (cellular component, GO:0005886)
- AQP2: located in, ISS

proton-transporting ATP synthase complex (cellular component, GO:0045259)
- MT-ATP8 (ATP synthase F(0) complex subunit 8): part of, ISS

respiratory chain complex I (cellular component, GO:0045271)
- MT-ND4L: part of, ISS
